Liver Female 60-69
Homo sapiens, Enrichr library GTEx Tissues V8 2023

Set type: genes expressed above or below average in a tissue or tissue sample
Resource: https://gtexportal.org/home/

Up-regulated or higher (100):
A1BG, A1CF, ABCB11, ABCC2, ABCG5, ABCG8, ACOT12, ACSM5, AFM, AGT, AGXT, ALDH8A1, AMBP, ANGPTL3, APOA1, APOA2, APOC1, APOC2, APOC3, APOC4, ASGR1, ASGR2, ATF5, BAAT, C4BPB,
C8A, C8B, C8G, CCL16, CLDN14, COLEC10, CPB2, CPN2, CYP2D6, CYP4F3, CYP8B1, DECR2, DHODH, F12, F2, F7, F9, FGF21, FTCD, GCGR, GCKR, GDF2, GLTPD2, GOLT1A, GYS2,
HABP2, HAO1, HGFAC, HP, HPD, HPN, HPX, IGFBP1, INHBC, ITIH1, ITIH3, ITIH4, KLKB1, LEAP2, MASP2, MAT1A, MST1, NR1I3, ORM1, ORM2, PAH, PCK1, PIPOX, PLGLB2, PROC,
PROZ, PZP, SAA4, SARDH, SDS, SERPINA11, SERPINA6, SERPINC1, SERPINF2, SLC13A5, SLC17A2, SLC22A1, SLC22A25, SLC22A9, SLC25A47, SLC28A1, SLC38A4, SPP2, TAT, TDO2, TFR2, THPO, TM4SF5, UPB1, VTN
